GO term: protein phosphatase type 1 complex
Species: Mus musculus
Database: Gene Ontology annotations
Description: A protein complex that possesses magnesium-dependent protein serine/threonine phosphatase (AMD phosphatase) activity, and consists of a catalytic subunit and one or more regulatory subunits that dictates the phosphatase's substrate specificity, function, and activity.
Identifier: GO:0000164
Parent terms: is a protein serine/threonine phosphatase complex; part of cytoplasm
Child terms with annotated genes: PTW/PP1 phosphatase complex (8)
Aspect: cellular component
Evidence codes: IBA biological aspect of ancestor; IDA direct assay; IEA electronic annotation; IMP mutant phenotype; ISO sequence orthology; ISS sequence or structural similarity

Genes annotated directly (8):
- Ppp1r3b (protein phosphatase 1, regulatory subunit 3B): part of, IEA; IBA; ISO
- Ppp1r15b (protein phosphatase 1, regulatory subunit 15B): is active in, ISO | part of, IDA PMID:14638860; IDA PMID:16835242; IBA; IEA; 1 more
- Kras (Kras proto-oncogene, GTPase): part of, ISO
- Ppp1cb (protein phosphatase 1 catalytic subunit beta): part of, ISO
- Ppp1r3g (protein phosphatase 1, regulatory subunit 3G): part of, IMP PMID:31553910; IBA
- Ppp1r15a (protein phosphatase 1, regulatory subunit 15A): is active in, ISO | part of, IBA; ISO
- Ppp1ca (protein phosphatase 1 catalytic subunit alpha): part of, IMP PMID:31553910; ISO; IEA
- Shoc2 (Shoc2, leucine rich repeat scaffold protein): part of, ISS; IEA; ISO

Genes annotated directly: part of, IEA; ISO (4):
- Mras (muscle and microspikes RAS)
- Ppp1cc (protein phosphatase 1 catalytic subunit gamma)
- Nck1 (non-catalytic region of tyrosine kinase adaptor protein 1)
- Hras (Hras proto-oncogene, GTPase)

Genes annotated directly: part of, IBA (5):
- Ppp1r3d (protein phosphatase 1, regulatory subunit 3D)
- Ppp1r3f (protein phosphatase 1, regulatory subunit 3F)
- Ppp1r3a (protein phosphatase 1, regulatory subunit 3A)
- Ppp1r3c (protein phosphatase 1, regulatory subunit 3C)
- Ppp1r3e (protein phosphatase 1, regulatory subunit 3E)

Further genes annotated to more specific terms (5):
- Prr3 (proline-rich polypeptide 3)
- Ppp1r10 (protein phosphatase 1, regulatory subunit 10)
- Tox4 (TOX high mobility group box family member 4)
- Ppp1r12a (protein phosphatase 1, regulatory subunit 12A)
- Wdr82 (WD repeat domain containing 82)
